Gene list: positive regulation of innate immune response
Species: Homo sapiens
Database: Harmonizome dataset GO Biological Process Annotations 2025
Description: Any process that activates or increases the frequency, rate or extent of the innate immune response, the organism's first line of defense against infection. (Gene Ontology, GO_0045089)
Link: http://amigo.geneontology.org/amigo/term/GO:0045089
Set type: biological process
Association: gene-biological process associations from curated gene annotations
Measurement: association by literature curation

Genes (49):
ADAM8, AKIRIN2, CCL5, CD1D, CPT1A, DHX9, EREG, FADD, FPR2, GBP5, HLA-E, IFI35, IFNB1, IFNK, IKBKE, KAT5, LBP, MAVS, NLRC5, NMI, PLA2G5, PLSCR1, POLR3B, POLR3C, POLR3D,
POLR3F, POLR3G, RASGRP4, RBM47, RIOK3, RNF185, RPS19, SH2D1B, SLC15A4, SPI1, STING1, TASL, TLR8, TRIM41, TRIM56, TRIM6-TRIM34, TRIM62, UBE2K, USP27X, USP29, WNT5A, ZBP1, ZDHHC4, ZDHHC5
